# negative regulation of neuron migration

Organism: Drosophila melanogaster
Source: Gene Ontology annotations
Aspect: biological process
Evidence codes: IMP mutant phenotype

Any process that stops, prevents or reduces the frequency, rate or extent of neuron migration.

Genes annotated directly (1):
- stl (stall): involved in, IMP PMID:25953091

Identifier: GO:2001223
Synonyms: negative regulation of neuron chemotaxis; negative regulation of neuronal migration
Parent terms: is a negative regulation of cell migration; is a regulation of neuron migration
Regulates: negatively regulates neuron migration
